Gene set: BL8578 (MAP3K7IP1)
Species: Homo sapiens
Database: Harmonizome dataset NURSA Protein Complexes
Set type: protein complex
Association: protein-protein complex associations by identification of protein in complex recovered using IP-MS
Measurement: protein complex by immuno-precipitation followed by mass spectrometry

Genes (165):
KIF3C, DOCK9, RFC3, CNOT7, EEF1A2, HSPH1, OTOF, CAMSAP2, CNOT1, HSPA1B, TOPORS, HDAC1, ZNRD2, UBAP2L, THEMIS, PML, CHTOP, RRN3, MAP2K1, CCT7, LRRC40, TJP1, KIF17, ANXA2, ACTG2,
RUVBL1, CKAP5, DNAH1, LYZ, ADGB, TUBB2A, SPAG5, ARHGEF2, MST1R, DIAPH1, LMNA, PSMC6, EXOSC6, PCBP3, DDX56, HSPA2, TARDBP, IRS2, CHTF18, TAB1, FASN, GARS1, TUBB4B, PATL1, IGF2BP1,
IPO5, HSPB1, HSPA8, RPL8, LARS1, VIM, RARS1, USO1, CLASP2, TRIM21, UNC13A, HSP90AA1, NOTCH3, PPP1R14A, LPA, HSPA5, DNAJB5, PCBP2, EIF2S1, ICAM5, KIF14, YRDC, PNO1, DCD, CLASP1,
DMAP1, B3GLCT, APIP, RAVER1, DIAPH3, DDX17, OXSR1, RPLP0, CCDC154, CTNND1, MAGED2, PCBP1, TUBA4A, LAMA4, EIF4G1, WNK1, IPO7, IGFBP3, TRIP13, EEF1A1, MARS1, PUM1, CNOT9, NUP93, CCAR2,
RAB33B, CNOT12, FHL2, SMARCE1, KPNA1, CHMP2A, EIF4A3, TUBB6, DDX3Y, CCT2, DDIT4, CLTC, ACTG1, CHERP, THSD1, POLDIP3, QKI, PDXDC1, PSMC5, HNRNPK, KIFAP3, TUBA3E, EML3, AHNAK, TUBB,
TOP2A, FGFR1OP2, KIF11, NKAP, HSPA6, ABCA2, CUEDC2, HSPA1L, HNRNPM, TP53BP1, PFKP, EPRS1, RFC2, IQGAP1, CLINT1, PTBP1, HSP90AB1, CCT8, TUBA1C, KIF3B, KIF7, DNM3, RIN1, SAR1A, ALYREF,
PHLDB1, CNOT10, MTMR1, HNRNPU, C4B, FHL3, WRNIP1, KIF3A, TP53I3, MAP7, NDRG1, CASP7, ABCF2, DNM2, PLOD1
